Gene set: PMC5355239-oncotarget-08-10980-s005.xlsx-87Genes UP Sponge1792 With Seed-Syms
Species: Homo sapiens
Database: Enrichr library Rummagene signatures
Study: PMC5355239
Set type: gene sets mined from supplementary tables of open-access papers
Resource: https://rummagene.com/

Labelled up (87):
CCDC137 HYCC2 TSC1 MORC3 MOAP1 PGM2L1 SACS COQ10B SOX11 FRMD6 FNDC3B TNPO2 ABL2 E2F3 PFKFB3 GLIPR1 GBP3 RIC1 HECA VPS37B KLF6 KCNE4 CCN2 UGCG SLC30A1
ENC1 KHDC4 SKI ATP6V0E1 TRAM2 BSDC1 EEA1 CHIC1 FEM1C ZNF418 ATXN1L HIPK3 SKIL AEN GOLGA3 IRS2 SQSTM1 USP31 RNF38 TOLLIP LIN54 ADAM19 NXF1 RAPGEF2 BICD2
TPRG1L MIDN FOSL2 LATS2 GBP2 LARP4 ZNF436 CRIPT KDM2A GBP1 MED6 MXD1 ATL3 SOX4 GADD45B DNAJB12 TBC1D9 ZNFX1 MAML1 ZCCHC4 SASH1 MTMR10 SERPINE1 ANKRD12 TMEM109
DUSP5 MED13L MTMR9 ARID1B BAMBI CLIP4 DNAJB6 RUNX3 KLF10 F3 RBAK MDFIC
